Organism: Homo sapiens
Source: Orphanet rare diseases and associated genes

Associated genes (1):
- GPHN (gephyrin): disease-causing germline mutation(s)

Disease: Sulfite oxidase deficiency due to molybdenum cofactor deficiency type C
Identifier: ORPHA:308400
Parent terms: is a Sulfite oxidase deficiency due to molybdenum cofactor deficiency
